SGSM2 (small G protein signaling modulator 2)
Homo sapiens, ChEA3 tissue library, ovary

Content: genes co-expressed with the factor in samples of this tissue

Co-expressed genes (300):
ARFGAP1, ZDHHC8, MINK1, TAF1C, SNRNP70, FLYWCH1, NEURL4, TMEM259, MAN2C1, BTBD2, HEXD, SBF1, ZNF512B, HDAC10, CDK10, OGFR, DVL2, FAM193B, ACAP3, SPG7, PPP1R16A, CAMTA2, CARD10, NLGN2, GLI4,
EHBP1L1, CROCC, NDOR1, MICAL3, AP3D1, GGA1, TNK2, ARFRP1, JRK, GOLGA2P7, SGSH, LMF2, PHRF1, RTEL1-TNFRSF6B, SCAMP4, ABCA2, LZTR1, CEP131, PPP1R9B, CLCN7, EP400, PKD1P1, POLG, TELO2, TTLL3,
CAPN10, TRABD, ENGASE, PITPNM1, KIFC2, DGCR2, INPP5E, ULK1, PPP6R2, TOP3B, REXO1, ARHGAP39, FUS, FZR1, LONP1, PLXNB2, DENND4B, E4F1, NCOR2, MXD4, DVL1, BCAR1, DGKQ, LENG8, DAPK3,
SORBS3, PIGQ, ANAPC2, GAK, UBE2O, MNMIP1, CLUH, EME2, CNNM3, TBCD, PKD1P6, PNPLA6, BRF1, PTOV1, OXLD1, KMT2D, DGCR8, VPS51, CHTF18, PCED1A, NPRL3, HIP1R, ZNF444, GIGYF1, LZTS2,
SCRIB, NPEPL1, LRRC14, KDM4B, MICALL2, AMDHD2, STK11, CAMKK2, TTLL12, MIB2, MIGA2, SETD1A, ASPNAT, POLD1, SH3GL1, MAPK8IP3, WASH3P, CSNK1G2, OBSCN, LEMD2, RABL6, HDAC5, TTC7A, AHSA2P, CEP170B,
SLC12A4, DGKD, SGSM3, TRAPPC12, SLC38A10, DHX34, PIEZO1, TAOK2, DMPK, TMEM129, AC093838.4, FBXL19, PHLDB1, SOX12, CPSF1, GET4, SLC33A2, LTBP4, MGAT4B, RFNG, KIFC3, RAI1, TCF3, CSNK1D, DDX41,
SLC26A11, ZNF598, AC255361.1, GCN1, ZMIZ2, OGFOD3, CORO7, MLLT1, GIT1, RP11-1212A22.1, TAB1, NISCH, PCNX3, PLCG1, KLC2, WDR90, ATP13A1, SETD1B, MED16, STK25, KLC1, CTBP1, DDX54, PRR12, PCSK4,
CD151, IL17RC, MEGF6, RHBDF1, FAAP100, VARS2, GRK2, RNF126, PPP1R37, IFT140, AHDC1, UNKL, ARVCF, RAB40C, CICP14, ABHD17A, SRRM2, TRMT2A, ADAMTS7, CNTROB, WDR24, SELENOO, RNF207, CSK, ZNF517,
TRMU, PNKP, NPHP4, DUS1L, B4GALT7, RNF44, SRCAP, TP53I13, CSPG4P10, FPGS, HMGXB3, GPSM1, RHPN1, ZBTB17, SIX5, WASH2P, PLEKHM2, FBRS, FBXW5, PLXND1, CDC42BPB, RABEP2, DMWD, SH2B1, WASH6P,
ANKRD13D, GAA, PTPN23, MICAL1, RECQL4, ZFTRAF1, PNPLA2, TSPAN4, RBM14-RBM4, PIDD1, SDF4, TMEM8B, ZSWIM9, CYBC1, PICK1, NSMF, CRAMP1, RP4-583P15.15, WFS1, TYSND1, RP11-152F13.13, DNM1, TTYH3, AP2A2, PFAS,
TLE5, D2HGDH, RP11-274B21.3, BRD9, SHANK3, PARP10, HGS, C1orf159, CUEDC1, SLX1A, LSM14B, DGKZ, VPS18, DNM2, NELFB, NOTCH1, PGAP6, RBM14, ANKRD52, FBXL14, RP13-608F4.5, TESK1, AP000347.2, MLLT6, KLHL17,
EVI5L, BRAT1, DVL3, FAM156A, THOP1, RANGAP1, CNOT12, AKT1, KATNB1, SLC26A6, TSPAN9, EIF4A1, EVA1B, MLXIP, SYNGAP1, ADAMTS10, AP2A1, VARS1, TBC1D17, UBTF, UBAP1L, ZDHHC18, PLXNA1, FAM20C, AMPD2
